Organism: Homo sapiens
Source: Harmonizome dataset COMPARTMENTS Text-mining Protein Localization Evidence Scores
Set type: cellular component
Association: protein-cellular component associations from automated text-mining of biomedical literature
Measurement: association by text-mining

Genes (733):
CABYR CEP290 B9D1 DNAH9 SERPINE2 RAB8A ARL13B BBS5 AKAP3 TCTN1 TMEM231 RPGRIP1L CC2D2A RPGRIP1 B9D2 LPIN3 RHO ARL6 IFT20 TCTN2 GUCY2C NPR1 TUBA1A DRC4 IFT52
RPGR BBS7 BBS1 ARL3 BBS4 CALM2 CALM3 CALM1 DRC2 TTBK2 PKD2 ATP5MK KATNAL2 NPHP4 DNAJB13 COA8 AKAP14 IQCB1 DNAH5 C2CD3 MKS1 ACP3 BBS12 TF SPA17
TTC8 INVS SHH IFT88 ODAD4 TMEM216 TCTN3 GUCY2D SSTR3 CEP164 SLC26A8 CATSPERB CATSPERG IFT172 LCA5 AKAP4 DNAH8 SPAG6 UNC119B TRAPPC3 HYDIN RCVRN DNAH10 SMO INMT
MCHR1 TBC1D32 TMEM67 ANAPC2 CEP162 ENTPD2 OFD1 VIPR2 TMEM237 DNAI1 CEP41 UNC119 IFT54 NPHP1 TPGS1 TBPL1 DGAT2L6 GLI3 SFXN2 RILPL1 FDFT1 KIF17 GUCA1B IFT22 DYNC1H1
PPP1R7 KIF3A IFT57 TFRC ARF4 ANO2 FAM161B PRPH2 S100A5 KCNU1 ARTN DNAH14 DNAH12 CROCC SNX10 BBS10 AGTPBP1 ODAD2 NEK4 TRAPPC8 SCLT1 ATP8A2 BBS2 RGS9 MCHR2
RILPL2 GOLGB1 CEP83 THEMIS DNAAF1 NME8 GLI2 IPPK HTR6 CATSPER1 STARD6 FUZ DYNC2I2 JADE1 FAM161A AKAP11 HTR7 STK38L SEPTIN2 CCDC39 CCDC40 IGHV1-2 DNAAF11 TTLL6 FTL
FTH1 RP2 SDCCAG8 GCA BBS9 PAQR7 RGS9BP NPR2 CEP97 EVC2 PLEKHN1 RSPH1 CEP131 SEPTIN12 RSPH6A TTL FBF1 SEPTIN5 KIF27 S100A1 PDC SLC25A31 USP9X IFT140 ROM1
PACRG LMLN SSNA1 IFT46 DNAI2 ALMS1 ALB LGALS13 TMPRSS13 CAD SCD5 KLC3 LAP3 AKAP1 GABARAPL2 PCNT PHF12 MSH6 WDR19 SSX2IP MGAM NPHP3 MYOC GLI1 TUBA4A
TUBD1 CNR1 SLC51A EVC EFHC1 SPAM1 RSPH4A SPTLC2 FRMD6 RAB28 PI4KB SENP3 MARK4 FNDC3A S100B CDKN2A PARD3 SEPTIN7 SNED1 RAB23 ADCY2 DNM2 NEK1 HYLS1 CYP24A1
SNORA29 WHRN TRIP11 CDK20 PKD1 INSR GABARAPL1 LDB3 PDE1A PTOV1 CYTH2 ZNF77 TMSB10 ATP11A PAG1 DNAJB6 GNB5 STIL VTA1 RAB3C CYP17A1 ODF1 PAM16 ODF2 ASL
ASAP1 CNGB1 APOE DYNLL1 CNTLN ARL2 DNAH11 ODAD1 TEKT4 ODAD3 SPATA18 RSPH9 IFT74 DYNC2H1 DYNLT1 TEKT2 DYNLT2 SPAG4 MIA2 DNALI1 FOXJ1 SNX1 SNX2 DYNC1I2 TEKT1
DNAAF2 IFT56 DNAAF4 DNAH1 DNAAF19 DNAL1 CFAP161 CIMAP1A SNX6 DAW1 ANXA7 SPAG5 DPY30 SNX5 DNAH7 DNAAF5 SPEF2 MNS1 IFT81 VPS29 IFT25 SNX4 GSTM5 ZMYND10 SNX9
SNX3 NME3 GSDME SNX27 NME4 IGF2R OSTC VPS35 ODF4 RSPH3 IFT122 SUFU UAP1 IFT43 VDAC2 SNX14 ARPC4 SNX16 WDR35 IFT27 SNX15 SNX8 FSCB ROPN1L PITX2
SNX22 TEKT3 AK2 C1D IFT80 AK1 HSPB9 SNX21 SPEF1 ROPN1 TTLL1 TXN KIF3B DRC7 TXNDC2 NME5 SNX11 AMPH POLL CELSR3 SMCP NME2 DYNC2LI1 SPZ1 FILIP1L
SNX13 ACOT7 PRICKLE1 SNX17 NAT14 BRWD1 KIF7 NEK11 CST8 SNX12 TULP3 GAPDHS DLGAP4 SNX25 RFX3 BASP1 HTR2B CAPZA3 PLCH2 NIN MARCHF7 TBC1D5 TMEM131 DENND5A CCIN
PPP1R16A SNX31 TBCC HSPB3 SNX19 VDAC3 TUB PRKAR2B RFX1 SPAG1 ADIG IFT38 PROP1 ZP4 NUDC SNX33 PRTN3 PXK POLB PER3 TNPO1 CCT6A DNAJB1 HSPB7 RAG1
ANKMY2 KATNA1 MIF TSLIG3A CCDC22 CCDC93 OAZ2 WRNIP1 VPS72 IFT70B ARFIP2 HSPB2 PACSIN3 EEA1 PTMS OAZ3 KRT9 RHOD KCNJ9 ZPBP TTLL9 ZP2 GPR161 PTCH1 PLEKHB1
CILK1 CEP135 MTR CD79A PRMT1 HPX APP CABIN1 PTCHD3 CKM BPI NEK7 VANGL2 POTEI SPAG16 CETN3 GPX5 ACT POTEF GPX4 TTC21B TARS1 GPX1 PRNT MMP8
CAPZB GDF1 MORN1 NISCH HSPB6 IL13 RTRAF ACTG2 WWC1 SPRR1B GAPDH RABEP1 HNRNPH1 SEMA6A PSMC3 HAVCR1 FUCA1 CNTROB ACTA2 CNGA4 GOLGA5 SGK3 RAB3B NEDD9 GHRL
PDE3B TMTC1 MAPRE1 PDP1 NBPF8 ROS1 PKM CD177 PPL ATMIN DGCR8 EPGN TTLL8 CDC34 DYNLL2 TNS3 MYO7A DISC1 PKLR KTN1 NT5E PALS1 TTLL5 NSUN7 SORD
MERTK SRRM1 CNGA2 RMND5A GRK1 SPAG17 CFAP97 ABCA4 HSPA9 MADCAM1 FLII GLUL AANAT VLDLR PPT2 MYO1B CDK5 DCTN1 ELSPBP1 CA2 DYNC2I1 HSPA4 FTO HIF3A NEK9
NEK6 DNAL4 SPOP MPO MS4A8 FLAD1 CRYGD RP1 KCTD17 CCT4 MAP4 TTLL10 RAB10 TPR RAB3D HAS2 RP1L1 DROSHA KLK7 GBP1 CSPP1 AURKA TBCEL ADCY10 DSTN
RAPSN LAMP2 STX17 DRC9 SERPINB1 ARMC3 FGGY DVL1 PIGR TTLL4 TMEM190 TTC29 STRBP DBT CETN1 RAB11A GSTM3 PIKFYVE DAND5 ENO1 PLA2G3 HSPD1 PLCZ1 CAPN12 ZP3
GOPC DPCD TLR4 PTX4 CPE TJP2 FANCL TPI1 TXNL4B MAP6D1 MAP2 MEIG1 NT5C DSCAM HAS1 PFKM PIGA OAZ1 NRDC STK11 GALP NEK2 GSTM2 SCD GLG1
GRIN2C TTLL7 SNRPN LAMP1 NMT1 CPB2 WASH7P DNASE2 WASH6P WNK4 WASHC1 CLINT1 MARCKS LEPR KIF6 DDX6 CRYAB SLC24A1 SSTR5 SNRNP40 CASP2 ALDOA GNAT3 HPRT1 CCNY
SLC3A2 CACNA1B PLA2G1B NUBP1 STAM STX5 SOX17 PSEN1 LDHC GLRX3 ASPH MAK DOCK1 S100A6 BDP1 KIAA0586 MAPT PLEK NEUROD1 AHSG CNTN1 SHBG KCNA4 EXOC6 EIF2AK4
CEP70 HK1 NME7 ASPM TSPO ATP2A2 HSPB8 GABARAP CRYAA CHRFAM7A CDSN PDIA3 SERPINC1 HSPB1 AQP3 SRRM2 PTPA WNK1 VCL PIP ACO2 CDK4 EZR DMPK SERPINB6
PKD1P6 ELP1 APPL1 TCF3 SREBF1 SPAG9 AHI1 ATG12 SH3GL2 PPP1CC CSN2 ACTB CKS2 CHRNA4 ARPP21 MALL TULP1 SORT1 CDC25A ATP2B1 NBPF10 PLK1 MARK2 ACTG1 KCNJ2
AXIN2 ESR2 PEX14 EVPL LEFTY1 TYMS TNFRSF14 ITGB7 ITGB8 ITGB6 NHS MT-ATP8 HDAC6 PAFAH1B1 USH1G KIFAP3 STX3 ALPP DYSF CXCL8 FYN ISL1 CSN3 UMOD FKBP1A
CETN2 IHH CTSH CSN1S1 CLU PRSS58 KIF1A PIK3C3

Set: ciliary part
Any constituent part of a cilium, a specialized eukaryotic organelle that consists of a filiform extrusion of the cell surface. Each cilium is bounded by an extrusion of the cytoplasmic (plasma) membrane, and contains a regular longitudinal array of microtubules, anchored basally in a centriole. (Gene Ontology, GO_0044441)
